Organism: Mus musculus
Source: MSigDB 2026.2.Mm, GO molecular function

Members (32):
- Actn2 (actinin alpha 2)
- Atp1b1 (ATPase, Na+/K+ transporting, beta 1 polypeptide)
- Ace2 (angiotensin converting enzyme 2)
- Atp1b2 (ATPase, Na+/K+ transporting, beta 2 polypeptide)
- Pdzk1 (PDZ domain containing 1)
- Smdt1 (single-pass membrane protein with aspartate rich tail 1)
- Arfgap2 (ARF GTPase activating protein 2)
- Lrrc52 (leucine rich repeat containing 52)
- Wnk3 (WNK lysine deficient protein kinase 3)
- Abcc9 (ATP-binding cassette, sub-family C member 9)
- Atp1b3 (ATPase, Na+/K+ transporting, beta 3 polypeptide)
- Lrrc55 (leucine rich repeat containing 55)
- Gng2 (guanine nucleotide binding protein (G protein), gamma 2)
- Gnb1 (guanine nucleotide binding protein (G protein), beta 1)
- Hfe (homeostatic iron regulator)
- Ank3 (ankyrin 3, epithelial)
- Stim1 (stromal interaction molecule 1)
- Stk39 (serine/threonine kinase 39)
- Tmem237 (transmembrane protein 237)
- Cachd1 (cache domain containing 1)
- Akap9 (A kinase anchor protein 9)
- Akt1 (Akt serine/threonine kinase 1)
- Sting1 (stimulator of interferon response cGAMP interactor 1)
- Ank2 (ankyrin 2, brain)
- Rangrf (RAN guanine nucleotide release factor)
- Fhl1 (four and a half LIM domains 1)
- Cltrn (collectrin, amino acid transport regulator)
- Sumo1 (small ubiquitin-like modifier 1)
- Lrrc38 (leucine rich repeat containing 38)
- Nherf1 (NHERF family PDZ scaffold protein 1)
- Gnao1 (guanine nucleotide binding protein, alpha O)
- Lrrc26 (leucine rich repeat containing 26)

Set: GOMF_TRANSPORTER_ACTIVATOR_ACTIVITY
transporter activator activity
Exact source: GO:0141109
